# PRKCD (protein kinase C delta)

Organism: Homo sapiens
Source: KEA3, prePPI library
Content: binding partners predicted by PrePPI

Interacting proteins (1444):
A1CF, AAK1, ABI1, ABI2, ABI3, ABL1, ABL2, ABTB1, ABTB2, ACAP1, ACAP2, ACAP3, ACP5, ACTA1, ACTA2, ACTB, ACTBL2, ACTG1, ACTN1, ACTN3, ACVR1, ACVR1B, ACVR1C, ACVR2A, ACVR2B,
ACVRL1, ADA, ADAM17, ADAM9, ADCK2, ADCY3, ADCY4, ADCY7, ADCY9, ADD1, ADD2, ADNP, ADRA2A, ADRB2, ADRB3, AFAP1, AGAP1, AGAP11, AGAP3, AGAP4, AGAP5, AGAP7P, AGO1, AGO2, AGO4,
AHSG, AHSP, AIDA, AIP, AKAP1, AKAP17A, AKT1, AKT2, AKT3, AKTIP, ALK, ALOX5AP, AMHR2, ANAPC4, ANKEF1, ANKFY1, ANKIB1, ANKK1, ANKMY2, ANKRD10, ANKRD13A, ANKRD13B, ANKRD22, ANKRD34B, ANKRD37,
ANKRD39, ANKRD52, ANKRD65, ANKS1A, ANKS4B, ANKZF1, ANXA2, AP2A1, AP2A2, AP2B1, AP2M1, AP3S1, APOA1, APP, APPL1, APTX, ARAF, ARAP1, ARHGEF18, ARHGEF2, ARPC1A, ARPC1B, ARRB1, ARRB2, ART3,
ASAP1, ASB1, ASB6, ASB7, ASB8, ASGR2, ASZ1, ATG16L1, ATG5, ATG7, ATM, ATP1B1, ATP6AP1, ATR, ATXN1, AURKA, AURKB, AURKC, AXIN1, AXL, AZU1, B2M, BAIAP2, BAK1, BANK1,
BARD1, BARHL2, BAX, BCAR1, BCAS3, BCL10, BCL11A, BCL2, BCL3, BCL6, BCLAF1, BCOR, BCORL1, BDKRB1, BDKRB2, BLK, BLNK, BMP4, BMP7, BMPR1A, BMPR1B, BMPR2, BMX, BOLL, BRAF,
BRCA1, BRD4, BRSK2, BSG, BTG2, BTK, BTLA, BTRC, BUB1, BUB1B, BUD13, C1QA, C1QB, C1QBP, C1QC, C1R, C1RL, C1S, C2, C3, C3AR1, C5AR1, CAB39, CAB39L, CABLES2,
CAD, CADM1, CALR, CAMK1, CAMK1D, CAMK2A, CAMK2B, CAMK2D, CAMK2G, CAMK4, CAMKK1, CAMKK2, CAMKV, CAMP, CAMTA2, CAPN1, CAPN10, CAPZB, CARD11, CARD9, CASK, CASP3, CASP8, CAT, CAV1,
CBL, CBLB, CBLC, CCDC88C, CCL5, CCN2, CCNA1, CCNA2, CCNB1, CCND1, CCND2, CCND3, CCNE1, CCNG1, CCNG2, CCNK, CCNP, CCNT2, CCNY, CCNYL1, CD226, CD27, CD274, CD276, CD28,
CD34, CD37, CD38, CD4, CD40, CD40LG, CD44, CD55, CD6, CD7, CD74, CD79A, CD80, CD81, CD83, CD86, CD8A, CD8B, CDC14B, CDC20, CDC34, CDC42, CDC42BPA, CDC42BPB, CDC42BPG,
CDCP1, CDK1, CDK10, CDK11A, CDK11B, CDK13, CDK14, CDK15, CDK16, CDK17, CDK18, CDK2, CDK20, CDK3, CDK4, CDK5, CDK5R1, CDK5R2, CDK7, CDK8, CDK9, CDKL1, CDKL2, CDKL3, CDKL4,
CDKL5, CDKN1A, CDKN1B, CDKN2A, CDKN2B, CDKN2C, CDKN2D, CEBPB, CELF1, CFD, CFI, CFP, CHAT, CHD9, CHEK1, CHEK2, CHMP1A, CHRNB2, CHUK, CILK1, CISH, CIT, CKS1B, CLCF1, CLEC7A,
CLIP3, CLK1, CLK2, CLK3, CLK4, CLN3, CLNK, CLTC, CMA1, CNKSR3, CNP, CNPPD1, COG3, COG7, COQ8A, COQ8B, CORO1A, CORO1C, CORO7, CPEB1, CREB1, CREBBP, CRK, CRTAM, CRYAB,
CSF1R, CSK, CSNK1A1, CSNK1A1L, CSNK1D, CSNK1E, CSNK1G1, CSNK1G2, CSNK1G3, CSNK2A1, CSNK2A2, CSNK2A3, CSNK2B, CST3, CSTB, CTCF, CTCFL, CTNNA1, CTNNA2, CTNNB1, CTNNBIP1, CTSB, CTSC, CTSG, CTSH,
CUL1, CUL3, CWC15, CYLD, CYTH1, DAB2, DAG1, DAP, DAPK1, DAPK2, DAPK3, DAPP1, DAXX, DAZL, DBNL, DCLK1, DCLK2, DCLK3, DDR1, DDR2, DDX3X, DEDD, DEDD2, DGCR8, DGKD,
DGKI, DGKZ, DHX16, DIABLO, DMPK, DNAJA3, DND1, DOCK2, DOK1, DOK2, DSC3, DSG1, DSTYK, DUOX1, DUSP10, DVL2, DYNC1H1, DYNC1I2, DYNLL1, DYRK1A, DYRK1B, DYRK2, DYRK3, DYRK4, EBI3,
EDC4, EEF1A1, EGF, EGFR, EGR1, EGR2, EHMT1, EIF2AK1, EIF2AK2, EIF2AK3, EIF2AK4, EIF2S1, EIF3B, EIF4A3, EIF4EBP1, EIF4EBP2, EIF5AL1, ELANE, ELAVL1, ELF1, ELF4, EML4, ENG, ENO2, ENPP1,
EP300, EPB41, EPB41L5, EPHA1, EPHA10, EPHA2, EPHA3, EPHA4, EPHA5, EPHA6, EPHA7, EPHA8, EPHB1, EPHB2, EPHB3, EPHB4, EPHB6, EPS8, ERBB2, ERBB3, ERBB4, EREG, ERN1, ERN2, ERRFI1,
ESR1, ESRRA, EZR, F2, F2R, F7, FBP1, FBXO7, FBXW11, FBXW2, FBXW7, FCER1G, FCER2, FEM1A, FEM1B, FEM1C, FER, FERMT3, FES, FGD4, FGF7, FGFR1, FGFR2, FGFR3, FGFR4,
FGR, FHL2, FKBP15, FKBP1A, FKBP1B, FLI1, FLNA, FLOT2, FLT1, FLT3, FLT4, FOS, FOXC2, FOXM1, FOXO1, FOXO4, FOXP3, FRK, FSCN1, FXR1, FYN, FYRD1, FZR1, G6PD, GAB1,
GAB2, GABRA1, GAK, GALNT2, GALNT3, GANAB, GAP43, GCHFR, GCLC, GHSR, GIPC1, GIT1, GIT2, GJA1, GLI3, GMIP, GNA11, GNA12, GNA13, GNA14, GNA15, GNAI1, GNAI2, GNAI3, GNAL,
GNAO1, GNAQ, GNAS, GNAT1, GNAZ, GNB1, GNB2, GNB3, GNB4, GOLGA4, GPIHBP1, GRB10, GRB14, GRB2, GRB7, GRK1, GRK2, GRK3, GRK4, GRK5, GRK6, GRK7, GRM5, GSK3A, GSK3B,
GSN, GTPBP4, GUCY2C, GUCY2F, H1-1, H1-5, H2AX, H2BC12, HABP4, HBEGF, HCK, HCLS1, HDAC1, HDAC2, HDAC3, HDAC4, HDAC5, HDAC6, HDAC7, HERPUD1, HGF, HGS, HHEX, HIF1A, HIPK1,
HIPK2, HIPK3, HIPK4, HLX, HMGB1, HMOX1, HNF4A, HNRNPA2B1, HNRNPAB, HNRNPD, HNRNPDL, HNRNPF, HNRNPH1, HNRNPH2, HNRNPK, HPS4, HRAS, HSF1, HSH2D, HSP90AA1, HSP90AB1, HSP90B1, HSPA4, HSPA5, HSPA8,
HSPB1, HSPD1, HTT, IBTK, ICAM1, IDO1, IFI30, IFI35, IFNAR1, IFNB1, IFNG, IGF1, IGF1R, IGF2, IGF2BP1, IGFBP1, IGFBP3, IKBKB, IKBKE, IKBKG, IKZF1, IKZF4, IL10, IL12B, IL13,
IL13RA1, IL16, IL18, IL18BP, IL1B, IL2, IL20RB, IL21, IL22RA2, IL27RA, IL31RA, IL32, IL4, IL4R, IL6R, IL6ST, IL7, IL7R, ILK, INF2, INHA, INHBA, INHBB, INPP5D, INPP5J,
INPP5K, INPPL1, INS, INSR, INSRR, IRAK1, IRAK2, IRAK3, IRAK4, IRF1, IRF4, IRF9, IRS1, IRS2, ITCH, ITGA2, ITGA4, ITGA5, ITGA6, ITGAM, ITGB2, ITGB3, ITGB4, ITGB7, ITK,
ITPR1, ITPR3, ITSN2, JAK1, JAK2, JAK3, JUN, JUP, KALRN, KAT2B, KATNB1, KCNAB2, KCNJ1, KCNJ4, KDM1A, KDR, KIT, KLF2, KLF4, KLF5, KLF6, KLHL6, KRAS, KRIT1, KRT1,
KSR1, KSR2, LATS1, LATS2, LCK, LCP1, LCP2, LDLRAP1, LEMD3, LIG4, LIMK1, LIMK2, LMNB1, LMNB2, LMTK1, LMTK2, LMTK3, LRP5, LRPAP1, LRRK1, LRRK2, LSM14B, LTB, LTK, LY9,
LYN, LYSMD2, LYST, MACF1, MAK, MALT1, MAP2K1, MAP2K2, MAP2K3, MAP2K4, MAP2K5, MAP2K6, MAP2K7, MAP3K1, MAP3K10, MAP3K11, MAP3K12, MAP3K13, MAP3K14, MAP3K19, MAP3K2, MAP3K20, MAP3K21, MAP3K3, MAP3K4,
MAP3K5, MAP3K6, MAP3K7, MAP3K8, MAP3K9, MAP4K1, MAP4K2, MAP4K3, MAP4K4, MAP4K5, MAPK1, MAPK10, MAPK11, MAPK12, MAPK13, MAPK14, MAPK15, MAPK3, MAPK4, MAPK6, MAPK7, MAPK8, MAPK8IP1, MAPK8IP2, MAPK8IP3,
MAPK9, MAPKAPK2, MAPKAPK3, MAPKAPK5, MAPT, MARK1, MARK2, MARK3, MARK4, MAS1, MASP1, MASP2, MAST1, MAST2, MAST3, MAST4, MASTL, MATK, MAVS, MAX, MBP, MCM7, MDM2, MDM4, MECOM,
MED12, MELK, MEN1, MEP1B, MERTK, MET, MIB2, MIF, MINK1, MKNK1, MKNK2, MLKL, MLXIPL, MMS19, MOK, MORC3, MOS, MPZL1, MS4A2, MSH6, MSI1, MSN, MST1R, MTOR, MTPN,
MTSS1, MUC1, MUL1, MUSK, MYC, MYD88, MYH7, MYH9, MYLIP, MYLK, MYLK2, MYLK3, MYLK4, MYO1E, NAMPT, NAPG, NBEAL2, NBN, NCF1, NCF1B, NCF2, NCF4, NCK1, NCK2, NCOR1,
NCR3, NDRG1, NECTIN2, NEK1, NEK10, NEK11, NEK2, NEK3, NEK4, NEK5, NEK6, NEK7, NEK8, NEK9, NF2, NFE2L2, NFKB1, NFKB2, NFKBIA, NFKBIB, NFKBID, NFKBIE, NFKBIL1, NFKBIZ, NIBAN1,
NIM1K, NKX2-3, NLK, NLRP12, NME1, NOD2, NOG, NOS2, NOS3, NOTCH1, NOTCH2, NOX5, NPM1, NPR1, NPTN, NR0B1, NR1H2, NR4A1, NRAS, NRBP1, NRBP2, NRG1, NSMAF, NTRK1, NTRK2,
NTRK3, NUAK1, NUAK2, NUDC, NUMB, OGA, OPRD1, OSM, OSTF1, OXSR1, P2RY2, P4HA1, P4HB, PABPC1, PAFAH1B1, PAK1, PAK2, PAK3, PAK4, PAK5, PAK6, PAN2, PARK7, PARP1, PATZ1,
PBX1, PCBD1, PCBP2, PCSK9, PDGFA, PDGFB, PDGFD, PDGFRA, PDGFRB, PDIK1L, PDK3, PDP1, PDP2, PDPK1, PDPK2P, PEAK1, PEBP1, PELI1, PEX14, PEX6, PHB1, PHIP, PHKG1, PHKG2, PIK3CA,
PIK3CB, PIK3CD, PIK3CG, PIK3R1, PIK3R3, PIK3R4, PILRB, PIM1, PIM2, PIM3, PIN1, PINK1, PKM, PKMYT1, PKN1, PKN2, PKN3, PKNOX1, PLA2G1B, PLAT, PLAU, PLCB1, PLCG2, PLD1, PLD2,
PLEK, PLEKHA1, PLK1, PLK2, PLK3, PLK4, PLK5, PLOD3, PLPP3, PLSCR1, PLSCR3, PML, PMPCA, PNCK, POLDIP3, POMK, POTEF, PPARA, PPARG, PPARGC1A, PPARGC1B, PPFIA4, PPM1A, PPP1CA, PPP1R12A,
PPP1R12C, PPP1R16A, PPP2CA, PPP2R1A, PPP2R5C, PPP3CA, PPP3CB, PPRC1, PRAG1, PRAM1, PRDM16, PRDX1, PRDX2, PRKAA1, PRKAA2, PRKAB1, PRKACA, PRKACB, PRKACG, PRKAG1, PRKAG2, PRKAR1A, PRKAR1B, PRKAR2A, PRKAR2B,
PRKCA, PRKCB, PRKCD, PRKCE, PRKCG, PRKCH, PRKCI, PRKCQ, PRKCZ, PRKD1, PRKD2, PRKD3, PRKDC, PRKG1, PRKG2, PRKN, PRKRIP1, PRKX, PRKY, PRLR, PRMT7, PRMT8, PRP4K, PRSS8, PSEN1,
PSEN2, PSKH1, PSKH2, PSMA3, PSMD1, PSMD10, PSMD13, PSMD2, PSMD3, PSMD4, PSME1, PSME2, PSME3, PSME3IP1, PTAFR, PTEN, PTGES3, PTGS2, PTK2, PTK2B, PTK6, PTK7, PTPA, PTPN1, PTPN11,
PTPN2, PTPN22, PTPN3, PTPN6, PTPRA, PTPRC, PTPRE, PTPRF, PTPRJ, PVR, PXK, PXN, PYCARD, PYDC1, RAB27A, RAB3D, RAB5C, RAC1, RAC2, RACK1, RAD50, RAF1, RAG2, RANBP10, RANBP9,
RAPGEF3, RAPGEF4, RARA, RASGRP3, RASGRP4, RASSF1, RB1, RBBP4, RBCK1, RBM10, RBM14, RBM20, RBM38, RBM42, RBM45, RBPMS, REL, RELA, RELB, REPS2, RET, RGS14, RHEBL1, RHOA, RHOB,
RHOC, RHOG, RHOH, RHOQ, RIN3, RIPK1, RIPK2, RIPK3, RIPK4, RNF128, RNF135, RNF25, RNF31, ROCK1, ROCK2, ROR1, ROR2, ROS1, RPE65, RPH3AL, RPL37A, RPS3, RPS6KA1, RPS6KA2, RPS6KA3,
RPS6KA4, RPS6KA5, RPS6KA6, RPS6KB1, RPS6KB2, RPS6KC1, RPS6KL1, RSF1, RSKR, RTN4, RUNX2, RXRA, RYK, RYR1, SATB1, SBK1, SBK2, SBK3, SCAP, SCRIB, SCYL1, SCYL2, SDC4, SERPINE1, SFN,
SGK1, SGK2, SGK3, SGSM3, SH2B2, SH2D1A, SH3RF1, SHB, SHC1, SIK1, SIK2, SIK3, SIRT1, SKAP1, SKAP2, SLA, SLA2, SLAMF7, SLC11A1, SLC25A5, SLC2A8, SLIT2, SLK, SMAD2, SMAD3,
SMAD6, SMAD7, SMARCA4, SMARCC1, SMARCD3, SMO, SNCA, SNRK, SNX6, SOCS1, SOCS2, SOCS3, SOCS4, SOCS5, SOCS6, SOCS7, SORBS1, SOX17, SOX4, SP1, SP100, SPATA13, SPEG, SPI1, SPINK5,
SPTAN1, SQSTM1, SRC, SRF, SRMS, SRP9, SRPK1, SRPK2, ST14, STAM2, STAP1, STAP2, STAR, STAT1, STAT3, STAT4, STAT5A, STAT5B, STAT6, STK10, STK11, STK16, STK17B, STK24, STK25,
STK26, STK3, STK31, STK32A, STK32B, STK32C, STK33, STK35, STK36, STK38, STK38L, STK39, STK4, STK40, STRADA, STRADB, STRN4, STUB1, STX12, STX3, STXBP2, STXBP4, STXBP5L, STYK1, SUMO1,
SUPT5H, SUPT6H, SWAP70, SYK, SYNCRIP, TAF5L, TAFAZZIN, TAGLN, TANC1, TAOK1, TAOK2, TAOK3, TBC1D31, TBCK, TBK1, TBL1X, TBL1XR1, TCF3, TCF7L2, TEC, TECPR2, TEK, TEP1, TERF1, TERF2,
TERT, TESK1, TESK2, TEX14, TFAP4, TGFA, TGFB1, TGFBR1, TGFBR2, THBS1, TIA1, TIAM1, TICAM1, TIE1, TIGIT, TKT, TLE5, TLK1, TLK2, TLR2, TLR3, TLR4, TLR9, TNFRSF13B, TNFRSF14,
TNFRSF1A, TNFRSF1B, TNFRSF4, TNFSF13, TNFSF13B, TNIK, TNK2, TNKS, TNNI3, TNRC6A, TNRC6B, TONSL, TOP2A, TP53, TP63, TRAF1, TRAF2, TRAF4, TRAF5, TRAF6, TRAF7, TRAPPC13, TREML2, TRIB1, TRIB2,
TRIB3, TRIM21, TRIM28, TRIM41, TRNAU1AP, TRO, TSC2, TSSK1B, TSSK2, TSSK4, TSSK6, TTBK1, TTBK2, TTK, TUBB, TUBB4B, TYK2, UACA, UBD, UBE2B, UBE2C, UBE2D1, UBE2D2, UBE2D3, UBE2E1,
UBE2E2, UBE2E3, UBE2L3, UBE2N, UBE2V1, UHMK1, ULK1, ULK2, ULK3, ULK4, UNC13D, UQCRFS1, USF1, USP2, USP4, USP7, VAV1, VAV2, VAV3, VCAM1, VCP, VEGFA, VEGFB, VHL, VLDLR,
VPS28, VRK2, VRK3, VSIG4, VTN, WAS, WDFY2, WDFY4, WDR1, WDR11, WDR33, WDR5, WDR54, WDTC1, WEE1, WNK1, WNK2, WNK3, WNK4, WNT16, WRAP73, WT1, WWP2, XRCC4, YBX2,
YES1, YWHAB, YWHAE, YWHAG, YWHAH, YWHAQ, YWHAZ, YY1, ZAP70, ZBTB35, ZDHHC13, ZDHHC17, ZEB2, ZFYVE28, ZGPAT, ZMIZ1, ZNF106, ZNF287, ZNF354A
